PMC6718408-41467 2019 11884 MOESM6 ESM.xlsx-TAD Genes ST-EPN-RELA-Unnamed 4 RELA
Homo sapiens, Enrichr library Rummagene transcription factors

Study: PMC6718408
Set type: gene sets mined from supplementary tables of open-access papers
Resource: https://rummagene.com/

Genes (589):
A4GALT, ABCD1, ACER3, ACOT7, ACP2, ACSF3, ADAM12, ADAM33, ADAMTS2, ADAMTS4, ADAP1, ADCY5, ADGRA2, ADGRG1, ADGRL2, ADRA1D, ADSL, AFAP1, AFMID, AGPAT3, AGRN, AIMP2, AKT1, ALAS1, ALPL,
AMZ1, ANKFY1, ANKRD11, ANKRD65, AP2A2, APCDD1, APEH, ARAP3, ARHGAP1, ARHGAP4, ARHGAP45, ARHGEF3, ARL16, ARL6IP5, ASB1, ASIC2, ASTN1, ATAD3A, ATAD3B, ATAD3C, ATP11A, ATP5F1D, ATP6V1C2, ATP8A1, ATXN2L,
ATXN7L3, AURKAIP1, B3GALT1, B3GALT6, B4GALT7, BACH2, BAP1, BIRC6, BRAT1, BRD9, BRI3BP, BRSK2, BSG, BSN, BTG2, C2CD4C, C3, CA11, CA8, CACNA1C, CACNA1H, CACNA1I, CACNA2D2, CACNB1, CAMK2B,
CAMK2N1, CAMSAP1, CAMSAP3, CASKIN2, CASZ1, CBFB, CBLN4, CBX2, CBX4, CBX8, CCDC137, CCDC167, CCDC43, CCDC6, CCL7, CCNG1, CCSER1, CDC45, CDCA4, CDH22, CDKN1C, CDT1, CENPA, CEP68, CHAC2,
CHD5, CHMP1A, CHSY1, CISH, CLASRP, CLU, CMIP, COA8, COL18A1, COL4A1, COL4A2, COL6A1, COL6A2, COX10, COX19, CPTP, CSGALNACT1, CSMD2, CSNK1E, CTBP1, CTTNBP2NL, CTU2, CUX2, CYB561D2, DACT1,
DCLK2, DDB2, DDRGK1, DDX41, DDX52, DELE1, DGCR2, DGKQ, DIO3, DIP2A, DISC1, DISP3, DLG5, DLK1, DLL4, DNAJA3, DNAJC17, DNER, DOCK1, DOLPP1, DPP9, DPYSL4, DPYSL5, DRAXIN, DSN1,
DVL1, DVL1P1, EBF4, ECEL1, EHD3, EIF4A3, EIF4EBP1, ELFN1, ELMO2, ELN, EMC6, EME2, EPAS1, EPHB2, ERBB4, ERC2, EVL, FAAP100, FADD, FAM161B, FAM184B, FAM43A, FASTKD1, FCER1G, FCHSD1,
FGF18, FGFRL1, FHDC1, FJX1, FRMD4A, FZD2, GABRA3, GAD1, GALNT2, GAREM2, GATD3, GDF10, GEMIN7, GFRA1, GINS2, GLIS2, GLUL, GMEB1, GNB1, GPC1, GPER1, GPR153, GPR4, GPR85, GPRIN1,
GRHL3, GRK6, GSC, GUK1, HDAC4, HES3, HES5, HIGD1B, HMG20A, HPCAL1, HS3ST3A1, HSPG2, HTRA3, HYAL2, HYAL3, IBA57, ICOSLG, IDH3G, IDUA, IGFBP4, IL1B, IL1RN, IL4R, INHBB, INPP5A,
INSR, INTS1, INTS11, IQCE, ITGA9, ITPA, ITPRIPL1, JAG2, JAKMIP3, JARID2, KAZN, KBTBD12, KCNA3, KCNAB2, KCNC4, KCND3, KCNH1, KCNJ4, KCNK10, KCNK3, KCNK6, KCNQ3, KDELR3, KDM4B, KIF26A,
KIF3C, KLHDC8B, KLHL17, KLHL42, KRT10, KSR2, L1CAM, L3MBTL4, LAMA3, LAMC3, LAMTOR5, LFNG, LHX2, LIF, LINGO1, LMAN2, LMO1, LMO4, LPCAT1, LRRC3, LRRC32, LSS, LTBP1, LYPD6, LYST,
LZTS1, MAD1L1, MAD2L2, MAEA, MAGI3, MANF, MAPK4, MAPK8IP3, MAPKAPK3, MATCAP1, MATN3, MCF2L, MCM2, MCUR1, MED10, MED11, MEGF6, MERTK, MEST, METTL1, MFN2, MFNG, MGLL, MICALL2, MIDEAS,
MIDN, MIER2, MIIP, MRPS2, MTCL1, MTHFR, MTSS1, MUC2, MVD, MXD3, MXRA8, MYL12A, MYL12B, MYO3A, MYO7A, NADK, NAPG, NCAPG, NCAPG2, NCOA5, NDST1, NDUFAF2, NECTIN1, NEFH, NEK6,
NEUROG2, NFATC1, NGF, NKD2, NOC2L, NOS1, NPRL2, NRP1, NRP2, NSDHL, NUBP1, NUBP2, NXN, OLFM1, OSBP2, OSTM1, OTOF, PANK4, PARVA, PBX3, PC, PCBP3, PCDH1, PCDH12, PCDH8,
PCGF3, PDE10A, PDE6D, PDIA6, PEMT, PFKL, PGF, PHAF1, PHYHIPL, PID1, PIEZO1, PIGW, PIP4K2B, PKDCC, PLAUR, PLCB1, PLCH2, PLEKHO2, PLIN3, PLOD1, PLPP7, PLXDC2, PMP2, PMS2, PNMA1,
POC1A, PODXL2, POLR2F, PPFIA1, PPP1R14A, PPP1R37, PPP2R5C, PRELID1, PRKN, PRSS56, PRXL2B, PTHLH, PTP4A3, PTPRS, PWP2, PWWP2B, QKI, QRICH1, QSOX2, RAB1A, RABEP2, RAP1GAP, RARA, RASGRP1, RASL11B,
RBPMS2, RER1, RGS14, RGS16, RHOB, RMC1, RNF185, RNF207, RNPEPL1, RPIA, RPL36, RPS2, RRM2, RRP1, RRP1B, RSPO4, RTL1, RTN2, RUNDC3A, SACK1D, SACK1G, SAFB, SALL3, SAP130, SBNO2,
SCARA3, SDC1, SDF4, SDS, SDSL, SELENOI, SEMA3F, SEMA5A, SEMA6A, SEMA6B, SERPINH1, SGIP1, SGMS1, SHB, SHTN1, SIK1, SLA, SLC12A7, SLC22A23, SLC25A39, SLC25A51, SLC25A52, SLC26A11, SLC30A6, SLC35E4,
SLC35F6, SLC35H1, SLC4A3, SLC67A2, SLC6A11, SLC6A3, SLC6A6, SLC7A10, SLC8B1, SLC9A3, SMAP1, SMC6, SMIM15, SMPD4, SOCS3, SORCS2, SP5, SPAST, SPATA6, SPNS2, SPRY4, SRD5A1, SRPK3, SRSF1, SRSF4,
SSBP3, SSR4, SSTR2, ST8SIA2, ST8SIA4, STAM, STK10, STK39, SYT7, TAF12, TAF5L, TAFA2, TAFA5, TBC1D16, TBX1, TBX3, TBX5, TCF25, TELO2, TFAP2C, TGIF2, TGM2, THAP12, TICRR, TIFA,
TIPE1, TK1, TLCD5, TLE1, TLX1, TMC6, TMED9, TMEM115, TMEM132B, TMEM132C, TMEM200B, TMEM200C, TMEM250, TMEM74B, TMEM87B, TMEM97, TMTC4, TMUB2, TNFAIP2, TNFRSF18, TNS1, TOLLIP, TOM1, TOMM40, TP73,
TPSAB1, TPSB2, TPTEP2-CSNK1E, TRADD, TRAPPC2L, TRIB1, TRIP10, TRIP13, TRPM2, TRPV3, TSC2, TSKU, TSPAN17, TSPAN4, TSPAN7, TTC27, TTYH3, TWF2, UBA3, UBAC1, UBE2G1, UBE2I, UBE2J2, UBE2QL1, UBIAD1,
UNC5A, UNKL, UQCC4, USP10, UVRAG, VAV1, VAV2, VPS9D1, VSNL1, VWA1, WBP11, WDR20, WDR82, WIF1, WNT11, WNT3A, WNT5A, WRAP73, WSCD1, XRCC3, XXYLT1, YIF1B, YKT6, YTHDF2, ZBTB18,
ZC3H18, ZFHX4, ZFPM1, ZMIZ1, ZNF185, ZNF408, ZNF423, ZNF521, ZNF532, ZNF598, ZNF608, ZNF691, ZNF710, ZNF880
